microRNA set: RPS6KA1
Species: Homo sapiens
Database: miEAA, miRTarBase mature

microRNAs (22):
hsa-miR-125b-5p, hsa-miR-1301-5p, hsa-miR-186-3p, hsa-miR-193b-3p, hsa-miR-320a-3p, hsa-miR-320b, hsa-miR-320c, hsa-miR-320d, hsa-miR-4429, hsa-miR-4509, hsa-miR-450b-3p, hsa-miR-4654, hsa-miR-4713-3p, hsa-miR-4733-5p, hsa-miR-4744, hsa-miR-4769-5p, hsa-miR-520f-5p, hsa-miR-638, hsa-miR-6502-5p, hsa-miR-6756-5p, hsa-miR-6766-5p, hsa-miR-769-3p
